Set: regulation of camp-mediated signaling
Species: Homo sapiens
Database: Harmonizome dataset GO Biological Process Annotations 2015
Description: Any process which modulates the frequency, rate or extent of cAMP-mediated signaling, a series of molecular signals in which a cell uses cyclic AMP to convert an extracellular signal into a response. (Gene Ontology, GO_0043949)
Link: http://amigo.geneontology.org/amigo/term/GO:0043949
Set type: biological process

Genes (20):
CXCL9, PF4, CXCL11, RAPGEF2, PDE10A, CRTC3, UBE2B, RGS2, LHCGR, PDE4A, CDC34, RASD2, ADRB1, CXCL10, CRHR2, PDE3B, PTGIR, PEX5L, GIP, MGRN1
